Transcription factor: NR0B1 (nuclear receptor subfamily 0 group B member 1)
Species: Homo sapiens
Database: ChEA3 tissue library, cervix
Content: genes co-expressed with the factor in samples of this tissue

Co-expressed genes (300):
PCDHGA11, TMEM200A, RND3, CORO2B, PCDHGB7, SFRP1, DOK5, PCDHGA12, CDO1, PCDHGB4, CTHRC1, FNDC4, RAB9B, LUM, KCND2, CTSK, CTSO, H2BW2, KCNK2, PAMR1, MTCL3, MMP2, TMSB15A, TMEM35A, PTN,
MIMS2, TCEAL7, BRINP1, SPON2, CALD1, STON1, SRPX2, PTGDR, TENM4, FAP, HEPH, RP11-798K23.5, CCDC178, LL0XNC01-240C2.1, PKIG, PTGFR, F2R, LPAR1, SGIP1, CDH13, EPS8, STMN2, MFAP4, LRRC17, TCEAL2,
VAT1L, TPST1, EMILIN1, CLDN11, TMEM132D, SPHKAP, EDA2R, OLFML3, HOXD12, LRCH2, NLGN1, KRTAP1-5, DCN, PDGFC, DPP4, RXFP1, GTF2IP4, DNAI3, SELENOP, CCL11, PCDHGA3, C14orf132, FAM162B, RSPO1, GNA14,
COL14A1, RP11-703I16.3, PDGFD, PLPP4, TMEM215, GPNMB, CASP12, MAGEH1, PCDHA6, MDK, LOC100421166, AKAP19, CNRIP1, MGP, ASTN1, MAP1A, GAS2, HOXD13, TMEFF1, SNX9, NAP1L3, XG, SPATA18, PCDH18, PCDHB3,
MAGED4, COL24A1, PTGES3P1, ATP5PBP5, NDN, PCDHB5, PCDHGB3, RBMXP4, SPOCK1, GPRASP2, MOXD1, WNT2, PKD2, CNTNAP3P1, TSPYL5, PRKG2, TMEM252, ACSS3, C1S, NEFM, RP13-565O16.2, TMEM204, METTL24, RNF144A, PRSS35,
DKK3, PROS1, ZNF454, FIBIN, CYBRD1, PCDHA3, LRRC66, MAGED4B, ALDH1A2, CATSPERT, ADCY8, PCDHGB2, FAM114A1, DIXDC1, BEX4, PKIA, LRRN4CL, COL6A3, ABCA6, DCAF12L2, TBC1D3E, SNAP91, GNG8, TMOD1, GTF2A1L,
IL33, PCDHGA4, CPXM1, RP11-137N23.1, RET, KIF3C, ANGPTL2, TIMP2, ZNF502, COL21A1, PURG, PRRX1, LRRN1, C1QTNF5, RSPO2, CEMIP, ST8SIA2, EFEMP2, NIPAL2, PRR16, SERINC1, HSPB2-C11orf52, SLC2A12, PCDHA7, RBM24,
TCEAL5, HYDIN2, ARHGAP24, HFM1, HSPB2, THBS2, RFX8, POMC, ALDH1A1, PCDHA2, PLEKHA4, SCARB2, HSD17B14, ADAMTS7, APPL2, PCDHGA2, CSRNP3, MXRA8, PRXL2A, PDZRN3, PALLD, KIDINS220, RAB23, PNMA8B, LRFN5,
GREM1, ITM2B, COL1A2, AEBP1, SERPING1, CHRM2, ARMCX1, ZC2HC1A, PDPN, THY1, MMP3, USP9YP21, ISLR, NR2F2, POSTN, UBL3, KIAA1755, CDH11, PLXDC2, HSPB6, UBE2D3P3, MAN1A1, ADGRL4, TP53I3, PCDHB7,
WBP1L, BCL2L10, ADAM33, RNF11, CLIP3, MITF, MAPK10, MFGE8, FAM131B, KCNT2, ETV1, AMOT, C1R, MSANTD3-TMEFF1, SEMA3C, NPR2, AC009237.11, C8orf48, HMCN1, MEX3B, KLHL4, SLC40A1, COL6A2, MYZAP, CLIC4,
ZNF214, LTBP2, SERPINF1, KANK2, PBXIP1, STRADB, RCAN2, MYO1D, ZMAT4, WT1, DPYSL3, GRIA3, PTGER2, HPSE2, PCDH10, CYS1, GSTA4, ZNF521, AP000349.1, AP000349.2, TEK, TCAF1, SLC2A10, GPX8, PDGFRA,
MEGF10, FRZB, TRPA1, CDH20, TCF4, GPC6, MAP1B, ZNF804A, TRIB2, COL6A1, SRPX, SULF1, RIN2, PAM, MICU3, IL17RD, TMEM150C, ANK2, PARVA, CTTNBP2, B3GALNT2P1, RP11-578F21.10, CCNG2, DACT1, SGCB
